Relations of Homo sapiens ZNF599 in curated interaction databases, through Pathway Commons

ZNF599 interacts with CCDC136 (BioGRID) [PMID 32296183]; CCL1 (IntAct) [PMID 33179750]; CEP70 (IntAct/BioGRID) [PMID 32296183]; CMTM5 (IntAct/BioGRID) [PMID 21516116]; GOLGA6L9 (IntAct/BioGRID) [PMID 32296183]; IL31 (IntAct) [PMID 33179750]; KRTAP10-9 (IntAct/BioGRID) [PMID 32296183]; MTUS2 (IntAct/BioGRID) [PMID 25416956, 31515488]; NDEL1 (IntAct/BioGRID) [PMID 25416956, 32296183]; TSGA10 (IntAct/BioGRID) [PMID 25416956]; ZRANB1 (IntAct/BioGRID) [PMID 32296183].